Organism: Macaca mulatta
Source: Gene Ontology annotations
Aspect: biological process
Evidence codes: IEA electronic annotation; ISS sequence or structural similarity

Genes annotated directly (2):
- PPIA (peptidylprolyl isomerase A): involved in, IEA; ISS
- TRIM44 (tripartite motif containing 44): involved in, IEA

GO term: negative regulation of protein K48-linked ubiquitination
Any process that stops, prevents or reduces the frequency, rate or extent of K48-linked ubiquitination, a protein ubiquitination process in which a polymer of ubiquitin, formed by linkages between lysine residues at position 48 of the ubiquitin monomers, is added to a protein. K48-linked ubiquitination targets the substrate protein for degradation.
Identifier: GO:0061944
Parent terms: is a regulation of protein K48-linked ubiquitination; is a negative regulation of protein polyubiquitination
Regulates: negatively regulates protein K48-linked ubiquitination
